squalene synthase [NAD(P)H] activity
Schizosaccharomyces pombe, Gene Ontology annotations

Catalysis of the reaction: 2 (2E,6E)-farnesyl diphosphate + H+ + NAD(P)H = 2 diphosphate + NAD(P)+ + squalene.

Identifier: GO:0051996
Synonyms: presqualene synthase activity; presqualene-diphosphate synthase activity; squalene synthase activity
Parent terms: is a prenyltransferase activity
Aspect: molecular function
Evidence codes: IBA biological aspect of ancestor; IEA electronic annotation

Genes annotated directly (1):
- erg9 (squalene synthase Erg9): enables, IEA; IBA
